Peyronie's disease
Saccharomyces cerevisiae S288C, Alliance of Genome Resources disease annotations

A condition characterized by hardening of the PENIS due to the formation of fibrous plaques on the dorsolateral aspect of the PENIS, usually involving the membrane (tunica albuginea) surrounding the erectile tissue (corpus cavernosum penis). This may eventually cause a painful deformity of the shaft or constriction of the urethra, or both.

Identifier: DOID:8616
Synonyms: fibrous cavernitides; fibrous cavernitis; induratio penis plastica; Penile Fibromatosis; penile induration; Peyronie's fibromatosis
Parent terms: is a penile disease; is a connective tissue disease
Evidence codes: IEA electronic annotation

Associated genes (1):
- RPD3 (histone deacetylase RPD3): implicated via orthology, IEA based on Hdac2 (Rno)
